Organism: Homo sapiens
Source: miEAA, miRWalk GO mature

microRNAs (27):
- hsa-let-7a-5p
- hsa-let-7b-5p
- hsa-let-7d-5p
- hsa-let-7e-5p
- hsa-let-7i
- hsa-let-7i-5p
- hsa-miR-1-3p
- hsa-miR-105-5p
- hsa-miR-106b-5p
- hsa-miR-132-3p
- hsa-miR-146a-5p
- hsa-miR-155-5p
- hsa-miR-17-5p
- hsa-miR-186-5p
- hsa-miR-18a-5p
- hsa-miR-19a-3p
- hsa-miR-19b-3p
- hsa-miR-20a-5p
- hsa-miR-21-5p
- hsa-miR-22-3p
- hsa-miR-26b-5p
- hsa-miR-30a-3p
- hsa-miR-30a-5p
- hsa-miR-335-5p
- hsa-miR-744-3p
- hsa-miR-92a-3p
- hsa-miR-98-5p

microRNA set: GO0042535 positive regulation of tumor necrosis factor biosynthetic process
